ZNG1C (Homo sapiens): relations recorded in curated interaction databases

ZNG1C interacts with ACTL6B (BioGRID) [PMID 33961781]; ADAM7 (BioGRID) [PMID 33961781]; ADAMTS4 (BioGRID) [PMID 33961781]; AGBL4 (BioGRID) [PMID 33961781]; ALDH3B1 (BioGRID) [PMID 33961781]; APBB2 (IntAct) [PMID 32814053]; APEX1 (BioGRID) [PMID 28986522]; ARHGEF10 (IntAct/BioGRID) [PMID 26186194, 28514442, 33961781]; ARPC5 (IntAct/BioGRID) [PMID 28514442, 33961781]; ART3 (BioGRID) [PMID 26186194, 28514442, 33961781]; AZU1 (IntAct/BioGRID) [PMID 26186194, 28514442, 33961781]; B4GALT4 (IntAct/BioGRID) [PMID 28514442, 33961781]; C2CD2 (BioGRID) [PMID 33961781]; CASP6 (IntAct) [PMID 32814053]; CD48 (BioGRID) [PMID 33961781]; CDK20 (BioGRID) [PMID 33961781]; CHRDL1 (IntAct/BioGRID) [PMID 28514442, 33961781]; CLEC16A (BioGRID) [PMID 36538041]; CLEC2B (BioGRID) [PMID 33961781]; CLU (IntAct/BioGRID) [PMID 28514442, 33961781]; CST11 (BioGRID) [PMID 33961781]; DEF8 (BioGRID) [PMID 33961781]; DEFB136 (BioGRID) [PMID 33961781]; DHDH (BioGRID) [PMID 33961781]; DKKL1 (BioGRID) [PMID 33961781].
ZNG1C interacts with DNAJA1 (BioGRID) [PMID 33961781]; DNAJB11 (IntAct/BioGRID) [PMID 26186194, 28514442, 33961781]; DNM2 (IntAct) [PMID 32814053]; DPYSL4 (BioGRID) [PMID 33961781]; EDN3 (BioGRID) [PMID 33961781]; EEF1AKMT3 (BioGRID) [PMID 33961781]; EFNA2 (BioGRID) [PMID 33961781]; ELK1 (IntAct/BioGRID) [PMID 31980649]; FAM131B (IntAct/BioGRID) [PMID 28514442, 33961781]; FAM174A (BioGRID) [PMID 33961781]; FAM83F (BioGRID) [PMID 33961781]; FAM9C (BioGRID) [PMID 33961781]; FBXL12 (BioGRID) [PMID 26124079]; FBXW5 (BioGRID) [PMID 33961781]; FOXRED2 (IntAct/BioGRID) [PMID 28514442]; GRPR (IntAct/BioGRID) [PMID 28514442, 33961781]; GZMH (BioGRID) [PMID 33961781]; HIP1 (IntAct) [PMID 32814053]; HTT (IntAct) [PMID 32814053]; IDS (IntAct/BioGRID) [PMID 26186194, 28514442, 33961781]; IGSF21 (BioGRID) [PMID 33961781]; IL1R2 (IntAct/BioGRID) [PMID 28514442, 33961781]; INF2 (BioGRID) [PMID 33961781]; ITGAD (BioGRID) [PMID 33961781]; KLHL14 (BioGRID) [PMID 33961781].
ZNG1C interacts with KLK3 (BioGRID) [PMID 33961781]; KLK5 (BioGRID) [PMID 33961781]; KLRK1 (BioGRID) [PMID 33961781]; LAGE3 (BioGRID) [PMID 33961781]; LAMP2 (IntAct) [PMID 32814053]; LCN9 (BioGRID) [PMID 33961781]; LILRA5 (BioGRID) [PMID 33961781]; LYPD1 (BioGRID) [PMID 33961781]; LYPD4 (IntAct/BioGRID) [PMID 28514442, 33961781]; MELTF (BioGRID) [PMID 33961781]; NSUN5P1 (BioGRID) [PMID 33961781]; OBSCN (BioGRID) [PMID 33961781]; OPALIN (BioGRID) [PMID 33961781]; PAEP (BioGRID) [PMID 33961781]; PCBP4 (BioGRID) [PMID 33961781]; PEX26 (IntAct) [PMID 32814053]; PLEKHA4 (BioGRID) [PMID 31091453]; PLEKHG7 (BioGRID) [PMID 33961781]; PPARD (BioGRID) [PMID 33961781]; PPP4R1L (BioGRID) [PMID 33961781]; PRSS16 (BioGRID) [PMID 33961781]; PRSS50 (IntAct/BioGRID) [PMID 26186194, 28514442, 33961781]; PSG8 (IntAct/BioGRID) [PMID 28514442, 33961781]; PTPN18 (BioGRID) [PMID 33961781]; RAN (IntAct) [PMID 32814053].
ZNG1C interacts with RELT (BioGRID) [PMID 33961781]; RIMKLA (IntAct/BioGRID) [PMID 26186194, 28514442, 33961781]; RIPK3 (BioGRID) [PMID 33961781]; RNF157 (BioGRID) [PMID 33961781]; SERPINB11 (IntAct/BioGRID) [PMID 26186194, 28514442, 33961781]; SERPING1 (IntAct/BioGRID) [PMID 28514442, 33961781]; SF3B3 (BioGRID) [PMID 33961781]; SLCO4C1 (BioGRID) [PMID 33961781]; SNX21 (BioGRID) [PMID 33961781]; SPINDOC (BioGRID) [PMID 33961781]; SULT1C4 (BioGRID) [PMID 33961781]; THTPA (BioGRID) [PMID 33961781]; TOR1A (IntAct) [PMID 32814053]; TRIM67 (BioGRID) [PMID 36215168]; TRMU (BioGRID) [PMID 33961781]; TULP3 (BioGRID) [PMID 33187986]; UBE2E1 (IntAct/BioGRID) [PMID 16169070]; UCN3 (BioGRID) [PMID 33961781]; VEGFB (BioGRID) [PMID 33961781]; VEGFD (BioGRID) [PMID 33961781]; WDR55 (IntAct/BioGRID) [PMID 28514442, 33961781]; WNT4 (IntAct/BioGRID) [PMID 26186194, 28514442, 33961781]; YJEFN3 (BioGRID) [PMID 33961781]; ZMYND19 (IntAct/BioGRID) [PMID 32296183].